spermatogenic failure 45
Homo sapiens, Alliance of Genome Resources disease annotations

A spermatogenic failure characterized by male infertility due to severe teratozoospermia with multiple morphologic abnormalities of the flagella and disruption of the axonemal complex and mitochondrial sheath that has material basis in homozygous or compound heterozygous mutation in the DNAH2 gene on chromosome 17p13.1.

Identifier: DOID:0112163
Synonyms: DNAH2-RELATED CONDITION; SPGF45
Parent terms: is a autosomal recessive disease; is a spermatogenic failure
Evidence codes: IAGP association of genotype and phenotype

Associated genes (1):
- DNAH2 (dynein axonemal heavy chain 2): implicated, IAGP
